PMC5328987 F1
Homo sapiens, Enrichr library PFOCR Pathways 2023

Study: PMC5328987
Set type: genes read from a pathway figure of a published paper
Resource: https://pfocr.wikipathways.org/

Genes (13):
- IRF1 (interferon regulatory factor 1)
- MX1 (MX dynamin like GTPase 1)
- IRF3 (interferon regulatory factor 3)
- IRF7 (interferon regulatory factor 7)
- IRF9 (interferon regulatory factor 9)
- IL10RB (interleukin 10 receptor subunit beta)
- IFNL3 (interferon lambda 3)
- TYK2 (tyrosine kinase 2)
- USP18 (ubiquitin specific peptidase 18)
- IFNL4 (interferon lambda 4 (gene/pseudogene))
- IFNL2 (interferon lambda 2)
- STAT2 (signal transducer and activator of transcription 2)
- SOCS1 (suppressor of cytokine signaling 1)
